# rhizomelic chondrodysplasia punctata type 2

Organism: Drosophila melanogaster
Source: Alliance of Genome Resources disease annotations
Evidence codes: IEA electronic annotation

A rhizomelic chondrodysplasia punctata that has material basis in autosomal recessive inheritance of homozygous or compound heterozygous mutation in the GNPAT gene on chromosome 1q42.2.

Associated genes (1):
- Gnpat (Glyceronephosphate O-acyltransferase): implicated via orthology, IEA based on GNPAT (Hsa), Gnpat (Mmu)

Identifier: DOID:0110852
Synonyms: Chondrodysplasia punctata, rhizomelic, due to DHAPAT deficiency; Chondrodysplasia Punctata, Rhizomelic, Due To Dihydroxyacetonephosphate Acyltransferase Deficiency; DHAPAT deficiency; Dihydroxyacetonephosphate acyltransferase deficiency; Glyceronephosphate acyltransferase deficiency; Glyceronephosphate O-Acyltransferase Deficiency
Parent terms: is a rhizomelic chondrodysplasia punctata
